Organism: Rattus norvegicus
Source: Gene Ontology annotations
Aspect: biological process
Evidence codes: IDA direct assay

Genes annotated directly (1):
- Slc34a1 (solute carrier family 34 member 1): involved in, IDA PMID:20510259

GO term: arsenate ion transmembrane transport
The process in which arsenate is transported across a membrane.
Identifier: GO:1901684
Parent terms: is a arsenite transport; is a transmembrane transport
